Organism: Homo sapiens
Source: Harmonizome dataset GeneRIF Biological Term Annotations
Set type: biological term
Association: gene-biological term associations from literature-supported statements describing functions of genes
Measurement: association by literature curation

Genes (241):
SST, KCNMA1, PTEN, GP6, CEBPD, ADIPOQ, USP8, ANXA7, MBD4, USP18, TPT1, TOR1A, GJA1, NR0B1, BGLAP, ERCC6, FGFR3, AGAP1, GRK5, TGFB1, SCARB1, PTGS2, HTRA2, KCNQ1, TRPV1,
CTAG1B, MAPK1, CBL, MTRR, LOX, MIR141, HSP90AA2P, VEGFA, ACE, TLR2, MIR132, LZTS2, WASL, KCNH2, TLR4, PARP1, PKIG, AKT2, EDIL3, HNF4A, ARF6, MAVS, FGF2, G6PC1, CAMLG,
SIRT1, KRT8, HBEGF, MUC1, WASF3, PLAT, MYCN, TP63, SQSTM1, IGF1, FBXW7, RET, ISG15, CHAT, LIF, MIR145, MIR200C, PTH1R, IL6, KMT2A, MUC4, CCL17, P2RY6, GPR148, DRD2,
PRKCD, GJA3, CD40LG, PTPRF, MAPK14, MIR183, CLEC4E, SPRY2, DRD3, CDH1, S100P, RPS6KA3, HLA-A, PTX3, HNRNPL, RNF41, CCL22, AKT1, BAX, PCNA, CNTNAP2, MYBL2, STAT3, MIR182, ROCK2,
LIN28B, IL2RA, GRHL2, RELN, ARFGEF1, PRKAA1, SRC, VHL, GOLGA2, DUSP4, RAC1, IL10, F8, IL17A, RB1, HLA-B, BCL2L10, SYVN1, PPARG, JAK2, SOD1, BMP4, SGK1, DRD1, GRIN1,
HLA-G, BMP2, NF1, ALK, PDGFB, IGF1R, AVPR1A, XPA, ABL1, CDKN1A, ADAM17, ZAP70, SNAI2, CTCFL, BCL2, STIM2, NGF, TP53, PFKM, TUBA1B, NPM1, FOXO1, TBX3, PRKDC, MAPK3,
SLC6A4, MTOR, NUP98, DUP22Q11.2, ITK, MCL1, PTK2, CTNNB1, BCR, HSPA8, KAT2B, MIR17, PPARD, FOXO3, IL27, ERBB2, NCAM1, COMT, MIR142, SNCG, GCK, ZEB1, TRA, RETN, RUNX1T1,
ABCA2, STAT1, CANX, CTCF, NFE2L2, AFF1, LOXL2, EPOR, AMFR, GRM5, IFNG, BIRC5, FOS, C1GALT1, MIR96, PRL, PKD2, WNT5A, KIF21A, EGFR, USP14, CD4, TRPC1, DIABLO, IL15,
MIR124-1, PPARA, PINK1, PRKCE, RPTOR, ELK1, ABCA1, FGFR1, REST, LCP2, APP, MSTN, KCNQ4, POR, PHF21A, HBA2, CSTB, PKD1, BANK1, PDE8B, AR, IGH, MIR382, BAK1, IGF2BP3,
ICOS, VEGFC, IL1RAPL2, COL2A1, RUNX1, MIR99A, SH3KBP1, WRN, RAB11FIP5, MAPT, SLC18A3, HLA-C, NFKB1, GBA1, PPARGC1A, NEWENTRY

Set: reciprocal
